microRNA set: RP11-463C8.5
Species: Homo sapiens
Database: miEAA, NPInter precursor

microRNAs (1):
- hsa-mir-98
